CM4AI U2OS Cell Map Protein Localization Assemblies
Organism: Homo sapiens
Source: Harmonizome
Protein localization assemblies constructed from integrating AP-MS biomolecular interaction and IF imaging data

## Mitotic spindle assembly and cell cycle regulation
Genes: CDC25B, FBXW11, MYO10, NUDC, RASSF3, TUBGCP5

## Chromatin remodeling and transcriptional regulation 2
Genes: CDYL, CHD6, SCAND1, TGIF2, ZNF217, ZNF446

## cAMP-dependent protein kinase signaling
Genes: AKAP5, AKAP7, PRKAR2B, PRKX

## Nuclear transcription regulators
Genes: BRD7, KPNA5, KPNA6, TAF7L, UBA3

## mRNA regulation and decay
Genes: BABAM1, CNOT11, RAVER1, WASHC4, WASHC5

## Nucleotide-activated protein kinase complex
Genes: ERI3, PHKA2, PRKAA2, PRKAB2

## TOM complex, mitochondrial
Genes: TOMM20, TOMM22, TOMM5, WSB1

## No annotation - 36
Genes: ANXA9, PHLDB3, SERPINB13, TNIP1

## No annotation - 23
Genes: CCDC102A, CERKL, MICAL3, RELB

## No annotation - 30
Genes: BCAS3, BLMH, PHAF1, WIPI2

## No annotation - 35
Genes: MYH14, NAP1L5, SH3BGRL2, TNNC2

## tRNA protein synthesis complex
Genes: ABTB1, CARS1, EEF1A2, VARS1

## No annotation - 27
Genes: DST, NQO2, RNF114, RNF166

## No annotation - 24
Genes: DOCK8, HSPB8, LSMEM2, TBPL1

## No annotation - 22
Genes: CRYGS, FAM185A, LYRM2, MSTO1, ZNF263

## No annotation - 26
Genes: DTWD2, INTS7, PLXDC2, TDRD3

## No annotation - 34
Genes: DOK4, STMN1, ZNF213, ZNF800

## No annotation - 29
Genes: CYB5B, LRRN2, SARAF, TMCC3

## No annotation - 31
Genes: ELFN2, NXPE3, PVR, RNF13

## Syntaxin-binding protein complex
Genes: BTF3L4, METAP1, TXLNA, TXLNG

## No annotation - 19
Genes: ARL14EP, CSTB, CTSV, LRRC15, SCEL

## No annotation - 33
Genes: CAMKK1, DNAJC2, SCRN1, TNIP2

## No annotation - 25
Genes: CAMLG, OSMR, PCDH1, PJA1

## No annotation - 20
Genes: COQ9, CPE, DMBT1, HSPA4L, UBXN2A

## No annotation - 32
Genes: KCNAB1, LECT2, SNX27, UBR7

## No annotation - 28
Genes: BRCA2, CLINT1, GTF2A1, SELENOM

## No annotation - 21
Genes: CDK5RAP3, COMT, EXOC8, MAOA, PLIN2

## Stress response complex
Genes: AK6, DDX39A, HIKESHI, UBE4A

## eIF3 complex 2
Genes: EIF3B, EIF3CL, EIF3I, EIF3M, PRRC2B

## NSL complex
A histone acetyltransferase complex that catalyzes the acetylation of a histone H4 lysine residues at several positions. In human, it contains the catalytic subunit MOF, NSL1/KIAA1267, NSL2/KANSL2, NSL3/KANSL3, MCRS1, PHF20, OGT1, WDR5 and HCF1. (Gene Ontology, GO_0044545)
Genes: HCFC2, KANSL1, KANSL3, MCRS1, PHF20

